# KYSE30_OESOPHAGUS

Organism: Homo sapiens
Source: Harmonizome dataset CCLE Cell Line Proteomics
Set type: cell line
Association: gene-cell line associations by differential expression of genes across cell lines
Measurement: protein expression by mass spectrometry

Esophageal Squamous Cell Carcinoma cell line (Cancer Cell Line Encyclopedia)

Genes (314):
CHMP4A, MRPS33, PTMS, KRT73, PDCD7, ANKRD50, IGHMBP2, NEXN, ACTMAP, PSMD9, MAGEA2, PIGQ, OPA3, VPS53, SARDH, ZSCAN18, BRI3, BAIAP2, SLC27A4, ATP8A1, UBL4A, LSM8, RIC1, IRS1, HMGN5,
LRIG1, RDH11, SMARCD2, MTMR10, MAPK9, PPIL3, TUSC2, EPB41L3, RBM26, CSGALNACT2, WDTC1, MRTFB, POLL, NDOR1, FGF2, BCAS3, ARHGAP42, CDV3, NOB1, CEBPD, D2HGDH, RNASEH2C, GPAM, MARCHF6, HDHD2,
CASP7, ALDH1L2, IBA57, AP4E1, KCNMA1, MTCH2, DDX50, RAB43, VAMP5, TFE3, DNAJC24, TFIP11, OVCA2, ASH2L, CDK19, PSMD4, ME2, SLC25A25, ULK1, MVD, RALB, METTL26, TCEA3, MEST, C1orf50,
SSBP1, SLC66A2, SCN11A, NOC3L, PNPLA8, KIN, NCOR2, DTD1, OSBPL8, PGAM5, EIF3F, ZC3HAV1, GNAS, GCC2, DHX15, RPL17, ATAD3B, EEPD1, FERMT2, RCHY1, XRCC1, ATG3, H1-4, DOCK1, TMEM33,
EIF2B1, INTS5, MED23, SNX18, GPN2, SLIT1, ATP11C, MAGED2, SLC67A1, RIOX2, TBC1D2B, FARSB, TSNAX, MINDY3, ATP1A1, RBPJ, HSPA12A, WRAP73, RPN2, TOP2B, SLC25A20, PDCL, MGAM, BLTP3B, VGLL4,
ATIC, FAM193B, ASNS, CARD16, RACGAP1, TNIP1, NFYA, SRM, MRTO4, THBS2, KIFC3, POLD1, CCT7, ACTN1, TBC1D17, DDHD1, DACH1, SNX29, TMEM181, MAP4K2, POSTN, MRRF, PTEN, UBLCP1, SNX21,
PAX8, JAGN1, ST3GAL1, BCKDHA, SCLT1, ERBB3, PLPP3, TBC1D1, DNAJA2, SETD2, NAA35, PLP2, HDAC1, TACC3, RAB6A, OCRL, MSANTD4, HK1, ACLY, MRPS16, CYFIP1, STK38L, DNAL1, NFKBIE, COPS5,
EIF4G1, MYG1, ZBTB4, GTF2F1, RNF126, RSU1, RAD23B, KYAT1, PHF3, ZFAND5, TNS2, HADHA, EXOSC7, FZR1, RPS2, HLA-C, VWA5A, HM13, SUMF2, NDRG2, PARK7, EIF2B2, WDR7, PML, DDX1,
INTS1, MYL6, ARMC10, TPD52L1, NEK3, PRDX4, OPLAH, ZFC3H1, CSRP1, FZD1, UROS, HSPA4L, SH3BP5, MYL3, ATP5MC2, NUDT22, MPST, MUC1, ABHD13, ORC3, HYI, GPNMB, PDZD11, RBM39, PHKA2,
RCOR2, MCM2, WDR73, CLIC4, DAP3, ASPM, NRGN, AMMECR1, STMN3, WWC1, RPS5, METTL18, MICALL1, RYR1, PRKCE, CD74, PRKAB1, HMBS, CHMP2B, IKZF4, MYO19, PSEN2, CHD1L, RFX7, TOMM5,
ADAM17, DHCR24, AP2M1, LCOR, SF3B5, SRP14, RBMY1B, DNAJC14, SLC25A16, DIPK2A, TES, SART1, RAB3GAP1, DDIT3, EBNA1BP2, ATP2B1, BMP1, RRAGB, CISD3, ARSB, IDE, SOX9, ESYT1, DDX39B, FERRY3,
CDKN2A, MED7, CGGBP1, ISYNA1, SAMD4A, SYP, LY6D, ISG20, APOD, RBMX, POLG2, SFXN4, PAN2, MRE11, POLR2G, OTUD7B, NHLRC3, TTC4, GHDC, TOM1L1, TRA2A, TRIO, WDR75, MAP7D3, MCFD2,
UBE4A, PHC1, TMBIM1, GAK, TUBGCP5, RBM5, ARV1, NAA25, ITIH4, PODXL2, NCBP3, FAM117B, TEX15, FIP1L1

Link: https://depmap.org/portal/cell_line/KYSE30_OESOPHAGUS
